anion transmembrane transport
Homo sapiens, miEAA, miRPathDB GO Biological process mature

microRNAs (3):
- hsa-miR-184
- hsa-miR-451a
- hsa-miR-491-5p
